MYCBP (Homo sapiens): relations recorded in curated interaction databases

MYCBP interacts with ACTR1A (BioGRID) [PMID 22863883]; AGO2 (IntAct) [PMID 17932509]; AGO4 (IntAct/BioGRID) [PMID 19167051]; AKAP1 (IntAct/BioGRID/HPRD) [PMID 11483602, 12223483, 12414807]; AKAP14 (IntAct) [PMID 12223483]; AKAP8 (IntAct/BioGRID) [PMID 12740381, 33961781]; ALG13 (BioGRID) [PMID 33961781]; ARFGEF1 (IntAct/BioGRID) [PMID 16866877, 33961781, 35271311]; ARFGEF2 (IntAct/BioGRID) [PMID 16866877, 33961781, 35271311]; ARHGAP36 (IntAct/BioGRID) [PMID 32203420]; ARHGAP4 (BioGRID) [PMID 32203420]; ARHGEF40 (IntAct/BioGRID/HPRD) [PMID 16169070]; ASXL1 (BioGRID) [PMID 32683582]; AURKA (BioGRID) [PMID 32989298]; B2M (IntAct) [PMID 28169297]; BAP1 (BioGRID) [PMID 35446349]; BRD1 (IntAct/BioGRID) [PMID 24981860]; BRD4 (BioGRID) [PMID 35987950]; CAPZB (BioGRID) [PMID 35271311]; CD40 (IntAct) [PMID 17353931]; CDY2A (IntAct/BioGRID) [PMID 24981860]; CDY2B (IntAct/BioGRID) [PMID 24981860]; CFAP91 (IntAct/BioGRID) [PMID 12223483]; CFL1 (IntAct/BioGRID/HPRD) [PMID 16169070]; COPS6 (IntAct/BioGRID/HPRD) [PMID 16169070].
MYCBP interacts with CORO1C (BioGRID) [PMID 26344197]; CPEB1 (IntAct/BioGRID) [PMID 35140242]; CPNE1 (HPRD) [PMID 12522145]; CPNE2 (HPRD) [PMID 12522145]; CPNE4 (HPRD) [PMID 12522145]; CTBP1 (IntAct) [PMID 31041561]; DAXX (IntAct/BioGRID) [PMID 24981860]; DDX39A (BioGRID) [PMID 32393512]; DEPP1 (IntAct) [PMID 17353931]; DISP3 (IntAct/BioGRID/HPRD) [PMID 16169070]; DOK2 (IntAct/BioGRID) [PMID 31980649]; DPP7 (BioGRID) [PMID 22939629]; DYNLL1 (BioGRID) [PMID 35271311]; DYNLL2 (BioGRID) [PMID 35271311]; EGFR (BioGRID) [PMID 18271526]; EGLN3 (BioGRID) [PMID 26972000]; EIF5A2 (BioGRID) [PMID 26344197]; EIF5AL1 (BioGRID) [PMID 26344197]; ELK4 (IntAct/BioGRID) [PMID 31980649]; ERBB3 (IntAct/BioGRID) [PMID 31980649]; FARP2 (BioGRID) [PMID 32203420]; FBXW11 (BioGRID) [PMID 25900982]; FZR1 (BioGRID) [PMID 33306668]; GDF9 (IntAct/BioGRID/HPRD) [PMID 16169070]; GRB2 (IntAct) [PMID 21706016].
MYCBP interacts with H3C1 (BioGRID) [PMID 26527279]; H3C10 (BioGRID) [PMID 26527279]; H3C11 (BioGRID) [PMID 26527279]; H3C12 (BioGRID) [PMID 26527279]; H3C2 (BioGRID) [PMID 26527279]; H3C3 (BioGRID) [PMID 26527279]; H3C4 (BioGRID) [PMID 26527279]; H3C6 (BioGRID) [PMID 26527279]; H3C7 (BioGRID) [PMID 26527279]; H3C8 (BioGRID) [PMID 26527279]; HEXIM2 (IntAct/BioGRID) [PMID 28514442, 33961781]; HNF4A (BIND) [PMID 14988562]; HSPA5 (BioGRID) [PMID 36042349]; KDM1A (BioGRID) [PMID 34079125]; KDM3A (IntAct/BioGRID) [PMID 24981860]; KDM5A (IntAct/BioGRID) [PMID 24981860]; KNSTRN (BioGRID) [PMID 33961781]; LATS1 (BioGRID) [PMID 35941108]; MAPRE1 (BioGRID) [PMID 35271311]; MAPT (IntAct) [PMID 26269332]; MAX (BIND) [PMID 12808131]; MECOM (IntAct/BioGRID) [PMID 24981860]; MORF4L1 (IntAct/BioGRID) [PMID 24981860]; MYC (BIND/IntAct/BioGRID/HPRD) [PMID 9797456, 12223483, 12808131, 32140074, 35013218]; MYCBPAP (IntAct/BioGRID/HPRD) [PMID 12151104, 12223483].
MYCBP interacts with MYCN (BioGRID) [PMID 35013218]; NDC80 (IntAct/BioGRID) [PMID 24981860]; NPM1 (BioGRID) [PMID 23402259]; OCRL (BioGRID) [PMID 32203420]; OTUD4 (IntAct/BioGRID) [PMID 19615732, 29395067, 33961781]; OTUD4P1 (BioGRID) [PMID 33961781]; PA2G4 (BioGRID) [PMID 26344197]; PAN2 (BioGRID) [PMID 23398456]; PARK7 (IntAct/BioGRID) [PMID 29128334]; PATJ (IntAct) [PMID 28514442]; PINX1 (IntAct) [PMID 17353931]; PLEKHG7 (IntAct/BioGRID) [PMID 32203420]; POTEF (BioGRID) [PMID 33961781]; PREX1 (BioGRID) [PMID 32203420]; PRKCZ (BioGRID) [PMID 29491746]; PTN (IntAct/BioGRID/HPRD) [PMID 16169070]; RARA (BioGRID) [PMID 23402259]; RC3H1 (BioGRID) [PMID 30209976]; RC3H2 (BioGRID) [PMID 30209976]; REPIN1 (BioGRID) [PMID 22863883]; RIN1 (IntAct/BioGRID) [PMID 31980649]; RNF31 (BioGRID) [PMID 27545878]; RNF34 (IntAct/BioGRID) [PMID 24981860]; SELENOO (BioGRID) [PMID 33961781]; SNX27 (BioGRID) [PMID 34315543].
MYCBP interacts with SPAG5 (BioGRID) [PMID 33961781]; SPEF2 (BioGRID) [PMID 33961781]; SPICE1 (IntAct/BioGRID) [PMID 24981860]; SSRP1 (IntAct/BioGRID/HPRD) [PMID 16169070]; SUPT4H1 (BioGRID) [PMID 24981860]; SUPT5H (IntAct/BioGRID) [PMID 24981860]; SYDE2 (BioGRID) [PMID 32203420]; TAF1 (BIND) [PMID 12808131]; TMBIM4 (IntAct) [PMID 17353931]; TPT1 (BioGRID) [PMID 26344197]; TSPYL5 (IntAct/BioGRID) [PMID 24981860]; UBB (BioGRID) [PMID 33961781]; UBC (BioGRID) [PMID 28190767]; UBE2O (BioGRID) [PMID 36273042]; UBE3A (BioGRID) [PMID 31329371]; UROD (BioGRID) [PMID 26344197]; VHL (IntAct) [PMID 17353931]; VIRMA (BioGRID) [PMID 29507755]; VRK3 (BioGRID) [PMID 28927264]; YWHAB (IntAct/BioGRID) [PMID 36931259]; YWHAE (IntAct/BioGRID) [PMID 36931259]; YWHAG (IntAct/BioGRID) [PMID 36931259]; YWHAH (IntAct/BioGRID) [PMID 36931259]; YWHAQ (BioGRID) [PMID 23444366]; YWHAZ (IntAct/BioGRID) [PMID 36931259].
MYCBP interacts with ZBTB38 (BioGRID) [PMID 29490077]; ZFP36L2 (BioGRID) [PMID 29449217]; ZNF274 (HPRD) [PMID 12223483]; ZRANB1 (BioGRID) [PMID 35944360]; ZZEF1 (BioGRID) [PMID 22863883].
MYCBP is in a complex with AKAP1 (CORUM) [PMID 11483602]; PRKAR2B (CORUM) [PMID 11483602].